Organism: Nakaseomyces glabratus CBS 138
Source: Gene Ontology annotations
Aspect: molecular function
Evidence codes: IEA electronic annotation

Genes annotated directly: enables, IEA (22):
- CAGL0F00539g
- CAGL0F06369g
- CAGL0F07887g
- CAGL0G04367g
- CAGL0G04917g
- CAGL0G06908g
- CAGL0G08272g
- CAGL0I01496g
- CAGL0I03322g
- CAGL0I03762g
- CAGL0I04598g
- CAGL0L08272g
- CCT8 (chaperonin-containing T-complex subunit CCT8)
- HSC82 (Hsp90 family chaperone HSC82)
- HSP60 (chaperone ATPase HSP60)
- KAR2 (Hsp70 family ATPase KAR2)
- PDR13
- SSA1
- SSA3
- SSB1 (Hsp70 family ATPase SSB1)
- SSB2 (Hsp70 family ATPase SSB2)
- SSE1

GO term: ATP-dependent protein folding chaperone
Binding to a protein or a protein-containing complex to assist the protein folding process, driven by ATP hydrolysis.
Identifier: GO:0140662
Parent terms: is a protein folding chaperone; is a ATP-dependent activity
